Organism: Mus musculus
Source: MSigDB 2026.2.Mm, GO biological process

Members (9):
- Hsd17b10 (hydroxysteroid (17-beta) dehydrogenase 10)
- Trmt10c (tRNA methyltransferase 10C, mitochondrial RNase P subunit)
- Ptcd1 (pentatricopeptide repeat domain 1)
- Ssb (small RNA binding exonuclease protection factor La)
- Trnt1 (tRNA nucleotidyl transferase, CCA-adding, 1)
- Elac1 (elaC ribonuclease Z 1)
- Ankzf1 (ankyrin repeat and zinc finger domain containing 1)
- Elac2 (elaC ribonuclease Z 2)
- Nemf (nuclear export mediator factor)

Gene set: GOBP_TRNA_3_END_PROCESSING
tRNA 3'-end processing
Exact source: GO:0042780
